Organism: Homo sapiens
Source: Harmonizome dataset DISEASES Text-mining Gene-Disease Association Evidence Scores
Set type: disease
Association: gene-disease associations from automated text-mining of biomedical literature
Measurement: association by text-mining

Genes (1459):
KRAS, NRAS, HRAS, INS, SMAD4, SST, TP53, GCG, MUC1, GAST, MEN1, CDKN2A, SLC29A1, EGFR, AKT1, PRSS1, MUC4, CDH1, CELA1, CELA3B, CCK, MSLN, BRCA2, PPY, SHH,
GLI1, CASP3, CD44, BIRC5, CCND1, SPINK1, CHGA, STAT3, MMP9, S100P, MMP2, IAPP, VEGFA, CCKBR, ERBB2, TGFB1, MTOR, SRC, DCK, BAX, IGF2, PALB2, PTGS2, MIR21, SMUG1,
CD24, NOTCH1, SMO, MUC2, PROM1, IGF1, ZEB1, FOXM1, CCKAR, XIAP, SSTR2, PALLD, TNFSF10, PSCA, BCL2L1, MUC5B, IGF1R, GHRH, ZG16B, PTF1A, MET, RNASEH2A, CEACAM6, PCNA, NTS,
CLDN4, S100A4, CDH2, TYMS, GRP, CDKN1A, ANXA5, DPYD, ENO2, PLAU, PARP1, RRM1, SYP, SLC39A4, RRM2, IL32, ABO, BHLHA15, NIT1, FN1, ZHX2, LSM1, CDK4, SMAD2, ALB,
CXCL12, MIR217, BRCA1, MMP7, AFP, PTEN, HIF1A, VIP, NUPR1, PEX6, REG3A, PRSS3, JUN, NES, MUC6, GLP1R, GGT2P, INSR, MUC16, S100A6, CDA, SFN, GLI2, EIF2AK3, GGT1,
KRT20, KRT7, TGFBR2, PDX1, NR5A2, EZH2, PTPRN, RPS15, NKX6-2, TERT, LOX, HDAC9, TYMP, CASP8, RALB, SLC28A1, MDM2, CALCA, DNTT, EPCAM, VEGFC, LUM, ERBB3, CA2, IGFBP3,
CPB1, NONO, FOXL1, TNF, SPARC, KRT19, SLC2A2, FSCN1, CCN2, FGF2, PKM, PIM3, ALPG, ALPL, CXCL8, ALPP, CLDN18, LRRC19, ABCC8, POMC, GPC1, MIR210, RAC1, GCK, DCD,
L1CAM, CASP9, ABCG2, RAC3, CHEK1, PTCH1, NEK8, IL6, THBS1, PMS2P3, CXCR4, REG4, ANXA2, CDX2, EML1, LCN2, AREG, PTPN3, KIF27, TFPI2, NRP1, KIF20A, MLH1, TNFRSF10B, SMURF1,
NANOG, CD34, CCNB1, NGF, PTHLH, DYRK1B, CD4, CHMP1A, BCL2L11, NFKBIA, DUSP6, EPHA2, FSCN3, IL1B, CTSE, STK11, RALA, HMGA1, SNED1, CDK2, HSP90AA1, SSTR5, TGFBR1, ATM, ARTN,
F3, TSPAN8, EBAG9, CPE, FSCN2, MST1, SMAD3, AGR2, FOXA2, MGAT4B, HMX1, RECQL, HBEGF, SSTR1, CTNNB1, AKT2, PARPBP, CTRB1, TIMP1, RREB1, F2RL1, FGF1, HIF3A, OSBPL5, TOP1,
UPRT, PRKD1, MED29, CXCR2, CD82, GART, FGFR2, LGALS1, NLRP9, RPE, CFTR, S100A2, CACYBP, HBA1, SEL1L, MIR221, DCLK1, CLDN7, OGFR, ZEB2, GNAS, REG1A, HBA2, NCAM1, OLFM4,
TGM2, SNAI1, BNIP3, CRP, H3-7, IL24, EIF4EBP1, NLRP2, B3GALT6, MGAT4A, CDK6, QSOX1, KDR, FOXP3, GAD2, TSPO, HPSE, H3-3B, H3-3A, CTRB2, MIR10B, FLT1, NPTX2, CTSB, ASPSCR1,
DNMT1, HHIP, FGFR1, CDKN1B, MARVELD2, HK2, HSPA4, HEY1, LGALS3, ACVR1B, KLF4, KIF7, SOD2, HES7, HPR, IGFBP2, HLA-A, HDAC1, PIDD1, MSH2, MARVELD3, SLC2A1, DAAM2, SIRT1, MRPL28,
IFNA1, HP, SMAD7, ALCAM, ICAM1, ENO1, MAPK3, TBC1D8, ALOX5, IHH, WNT5A, LGALS7, NOP14, CDC37, NDRG1, S100A11, MMP14, IL2, CEL, PPARG, BMI1, ZBED2, FASLG, ELFN2, RIOK3,
EZR, PROK1, DNMT3B, RELA, COL18A1, CCND2, FMNL3, RAD51, NME5, DIABLO, GIPC1, RTRAF, ABCB1, MAL2, ZBTB26, ABCC1, MDK, HNF4A, PNLIPRP1, GADD45A, CSF2, ABCC5, GDF15, IGHV3-30, ZNF415,
MIR95, MAPK8, TUSC3, IKZF3, FUT4, GATA6, TP53INP1, GRPR, CPN1, SMAD6, TBX1, GIP, DZIP1, KRT8, PLK1, CLPTM1L, ELAVL1, AGER, PEBP1, SLC44A4, TRIM29, DCTD, XRCC1, SOX2, STK36,
TIMP2, CTNND1, YAP1, BSG, STAT1, CCN5, HNRNPC, HES6, SPP1, PRKD2, SIAH1, TJP2, BECN1, GSK3B, SSTR4, FFAR1, AURKA, MIR222, ADAM9, WNT7B, DPP4, RNASE1, PKLR, TTLL4, TMPRSS4,
BTC, SOX9, RPS6KB1, CAV1, EIF3F, GAPDH, CUX1, MUC17, POU2F2, WNT9B, NQO1, FGF7, GDNF, SEBOX, PTH, DAAM1, RET, TRPC6, SLC35F6, MAP2K4, FMNL2, ERICH1, S100PBP, CSK, FOS,
TRPM8, HNRNPDL, MAP4K1, PLG, ZC3H7A, IL1A, RHBDF1, DLL1, FAT2, ZNF135, SLC16A1, PAK1, MSX2, MRPS31, RNF43, ABCC3, WNT2B, CDH3, MAP2K2, PLA2G1B, JAK2, FOXH1, MIR146A, ILK, FOXE1,
JAG1, NFATC2, CTRC, H2AX, MNX1, BCL2, WNT8A, RAD54L, FMNL1, KIF4B, RGL3, UBE2D4, RPS6, IGF2BP3, NSD3, REL, TRIM33, SCGN, IRS2, MAPK8IP1, PRDM15, EEF1D, EFNA2, SFRP1, TNFRSF6B,
MSH6, CDK1, DDIT3, GNRH1, HLA-B, SULF1, FURIN, DKK3, REG1B, WNT8B, GRID2IP, TIGD5, ZC3H3, DZIP1L, PCDHB2, CBLN3, SUFU, KSR1, JDP2, CUZD1, LYPD3, HOXB7, CDC42, DHH, DNAJA1,
ITGB1, ANXA8, UPP1, TGFB2, CLDN1, MIR17, CALM3, CALM2, ARHGAP9, ALDH1A1, ANXA1, PTN, AURKB, ARPC1A, TBX4, ICA1, LGALS9C, WBP4, TMEM204, RAP1GAP, UCK2, CDC50CP, MIRLET7D, CALM1, FOXO1,
BHLHE40, NKRF, TRPM7, ERBB4, PTPN13, RABIF, USP22, FANCC, CCND3, FTH1, SLC5A5, INSM1, DIRAS3, CDC25B, PAK4, ID1, CDC25A, G6PC2, VAV1, PKN1, MTHFSD, MAP4K3, KLF10, RDX, LPAR2,
WNT10B, YPEL1, DIAPH2, TAP1, KCNJ11, RUNX3, HNF1A, CCL2, ID3, MBD1, CD86, DECR1, GPX1, UBE2I, GPX5, CA3, MMP1, NEUROD1, TFF2, ACTB, PSMB6, LDHA, ZNF462, GPX4, LHX2,
TXN, NOTCH2, ZNF35, FAT1, KRT18, PYY, GP2, NT5E, YTHDC2, USP30, NOTCH2NLA, RB1, UBR2, CD9, MIR212, TWIST2, SDC2, LEP, UCP2, FGF20, MYC, MAP3K7, UMPS, MTA2, FASN,
NTSR1, CYP4F12, PDCD4, FTL, SLC29A2, PAX4, GJA1, USP9X, VEGFB, PPIP5K1, EFNA3, PXN, CCNB2, PTGR3, ANKRD22, TTR, IGFBP1, VMP1, PDGFB, SERPINE2, TRPM5, BEND4, VHL, SMAGP, CDC25C,
ACTG1, ABCC4, FUT6, NMB, CDKN1C, PTCH2, MAP4K4, RNASE2CP, SOX17, HMGA2, BIRC2, UBE2E1, SSTR3, CCL20, ADM, FGFBP1, MGAT5, HES3, NLRP8, TMPRSS3, RYK, MRPS7, CD68, OGG1, GJA4,
JUND, S100A8, CASP7, CTSS, ARID1A, ERN1, MDFI, SCTR, ADCYAP1, TGFA, TF, CTDSP1, HPCAL1, GGT6, DLL4, IGFBP6, MKI67, PGF, SYT4, DIAPH1, NRP2, FRMD1, HNRNPCL1, SLC30A10, PPIA,
TNFRSF1A, SPEN, CHCHD3, FASTK, MIR100, CTLA4, GGTLC1, FHIT, PCIF1, IRF1, MTHFR, MIR96, WEE1, FXYD3, ODC1, ZBTB10, UBE2E3, DNAH8, EPHA3, SLC30A8, CAT, ACTR1A, NKD2, PGRMC1, PLEKHG2,
ANXA3, BMP4, PRB2, SYCN, RELB, CRYZ, WNT6, CD151, KPNA7, FAM133B, GCNT3, PRKN, FOXD4L1, FOXD4L3, ERCC1, CYP1A1, CTTN, H4C3, H4C2, H4C1, H4C6, H4C5, H4C4, H4C12, H4C11,
H4C9, H4C8, H4C15, CIITA, RHOU, VPS50, H4C14, IRF2, PWP1, BHLHE41, ETS1, H4C13, H4C16, SSR2, OR13C4, KLRK1, GLI3, HHIPL2, NOX4, CEACAM1, KLK10, NDRG2, ADCY2, OGT, FGF5,
UBE2G2, AXL, TAX1BP3, CDH4, WNT11, AIFM1, LTB4R, ARHGAP27, ING4, ARHGAP23, FOXC2, WNT5B, CD40, VANGL1, WNT9A, WNT3A, F2, RBM15, FHOD1, SP1, PTPA, WT1, ROBO1, MBD3L2, NSF,
PTPN11, ATF4, VASH1, PTPN6, MIRLET7C, PENK, REM2, EPHB2, MTAP, ITGAM, NCOA6, SMARCA4, RHOB, SCAMP1, PNLIP, GGT5, HMGB1, RNF13, FUT8, ALOX12, TNKS2, EEF1A2, MIRLET7B, PRDM2, SELE,
NFAT5, VAMP5, ATG5, CEACAM5, HEYL, EGR1, KISS1, CDC20, CFLAR, EXO1, DES, MACROD1, VGLL4, GSDMD, SOX15, FAT3, CPA1, TEAD1, CCSER1, BCL9L, GSN, ZGLP1, KITLG, SPRED3, PIK3CA,
HGFAC, GAL, MAGEA3, SSBP2, CENPE, SYN1, STK33, ACD, CCN4, DIAPH3, RGL2, LAS1L, DDX53, ARHGAP12, NPS, NPTX1, BMP2, PTGER4, TAC1, HDAC2, CHGB, MOB1B, IL17C, BRSK2, HNRNPA2B1,
CBLN4, GFRA1, GGT7, BNIP3L, RNF175, GFPT1, SNAI2, MIR145, POU5F1B, CXCL1, PCSK7, RARG, SDCBP2, EXOC2, IGHG1, LUZP4, FLT4, ESR1, BIRC3, CALR, FIGNL1, CELSR3, ANG, NAPRT, MIR211,
KCNJ3, ABCC13, MAP3K5, SOCS6, ONECUT1, CLDN5, GPD2, CREB1, ADAM15, XPO1, SDF4, STX1A, F8, COPS5, TNFRSF10A, CYP4F8, GLB1, ARMC3, FLNA, MIR107, RALBP1, CX3CL1, RALGDS, DHFR, KCMF1,
CHEK2, CXCL5, S100A10, CALCB, PSMB9, ALDH2, GLUD1, ARL11, ATR, PBRM1, ERG28, VGF, PHLPP1, HES4, SLCO1B3, HNRNPK, MAP1LC3B, FAM3B, CHRNA4, RPL38, AGTR1, TXNIP, MMP16, MAPK1, TOM1L1,
TSPAN1, DISP2, LTF, TBX2, SYT7, EFNA1, IGHM, LZIC, MAML3, LHX1, SERPINB1, CX3CR1, CTSL, RPS21, HHIPL1, MYLK2, ANP32A, VAMP2, MSN, NEK2, FOXJ3, FOSL1, CFL2, EREG, CCN1,
KCNA10, NEUROG3, PDSS1, IL1R1, MFGE8, LGALS4, RPS16, XBP1, NGRN, CDAN1, FAT4, APLP2, NCOA1, UBE2T, KCNJ15, MAP2K1, CD74, TLE4, DEFB129, CTAG2, SYT9, FOXF1, ISL1, FHDC1, ARHGAP25,
NPDC1, BCL10, RGS5, CELA3A, PPM1H, AKNA, RECK, GSTA4, ITGA6, GSTT4, GSTT1, UPK2, UBE2C, WWC2, KRT17, PRL, CBX7, UBE2A, CIP2A, FOXD4, RAB3A, TFIP11, DPYSL3, CCNG1, MUC13,
NKD1, MST1R, SPOCK3, TRH, IER5, B2M, TWIST1, HCAR1, PMS2, NPY, FRG2B, XPA, VNN1, FAM3C, PDPK1, ARG1, IGF2R, SERPINC1, MRS2, YES1, SMAD5-AS1, SERPINE1, HS3ST3B1, ITGA2, DKK1,
ACTR1B, PRDX4, BCAR1, F2R, HMGB2, SYT3, GALNT6, CLTRN, PDK2, ADAM8, SLCO2A1, WNT7A, CDC50A, SPARCL1, TMSB10, ANGPT2, CCL25, CELF2, PRG1, ACVR2A, MUL1, ARHGAP19, DNAJB11, FNBP4, AMY2A,
GPR161, POU5F1, CEACAM8, B3GNT6, ADAM17, OS9, GSTA3, LOXL2, OCLN, GSTA2, SLC5A7, PLEC, HK1, PKD1P6, PRKD3, IFITM1, GDI2, MIR192, KLK7, UIMC1, PPP2R5B, NRXN2, GLRX, MAN1A1, ACTN4,
PSMD11, IER3, CLIC3, CDC42BPA, PSMA3, SERPINB5, NMI, PSMB2, UQCRB, CLEC4D, SKP2, TULP3, SENP3, ECT2, ASAP2, CPEB4, TIPIN, CBX4, HTATIP2, ECH1, EPHA5, SNIP1, CEACAM7, ABL2, CAP1,
GABRP, MYO10, PSMC3, PLOD3, GADD45GIP1, AMBRA1, DESI2, SLC28A3, NR0B1, USP11, BTF3, HIPK1, LDB1, CAMK2D, CPA6, HADH, MBOAT2, TXLNG, NACA3P, CD101, SIN3B, DOHH, MAP3K2, GDI1, AP1M2,
LIN28B, NALCN, CSH1, SH3GLB1, ADRA1D, IRAG1, WNK2, GHSR, EPHA7, CSH2, STC1, NTF4, CRABP2, AP2M1, VSX1, LATS1, TTL, PTMS, PTPN21, PDE3B, EDIL3, GET3, UPK3A, SOX6, SV2C,
HMGN2, PGPEP1, EPHA1, MKNK2, MAP3K10, SNAP23, EPHA4, NMNAT2, MIR31, SHB, RAB3D, GJD2, PCSK1, CBLN1, SNTB2, SV2B, TRPV2, CGB7, CGB5, NLRP11, SYT1, SNX19, CGB3, CGB8, RASSF1,
PLPP5, KCNMA1, SBF2, DEK, STYX, NUCLEOLIN, IBTK, CASR, SCG5, KIF16B, SLCO3A1, KCNJ4, PC, SLC15A4, NKX2-2, PAX8, LRRC25, ARID4B, NF1, TSC2, SSPN, LAMB2, RPL6, KCNJ5, CALB1,
SCG3, IFNA21, SSX4, SSX4B, NPY2R, SESN1, IFNA17, SV2A, NCK1, ELOVL5, SPAM1, PDIA2, NKX6-1, PDE1C, OTOA, SDHC, CHRDL2, SNAPIN, MADD, ING5, ABCC10, ACIN1, HTR1E, CIZ1, P2RY1,
MAST4, AZGP1, NACC1, MAP3K14, ARID2, SPOCK1, PFDN5, RAB2A, RPN2, KMT2A, VEGFD, TRAP1, MUC7, AK6, ESRP1, ALDH1A2, GCGR, KDM2B, CD164, ZNF79, FST, CLEC4A, CST6, COL6A3, SLC8A2,
CSN2, RPS9, NALF2, SHF, PRRX1, ESPL1, ST3GAL4, RBBP6, UGT8, LAMC2, MMS19, ARG2, HEATR6, RAPGEF4, NCK2, PSMB5, CHN2, THOC1, MSLNL, MLKL, PLA2G6, RIMS1, HDGF, HMBS, KNL1,
SRMS, PIP, NKX1-1, ITPR2, POU2F1, AKR1B10, SPOP, SERPINA7, PTPN12, GAN, MON1A, CCNE2, PTPRD, GK, CASK, SNCG, HRH2, PIGA, KCNJ1, CALB2, GHRL, LTBR, KRT5, PKIB, NME1,
SERPINA2, CA9, GPANK1, GPC3, IDH1, CD99, TNFRSF14, IFNA2, E2F1, RAB20, PYGM, AGO2, UCKL1, RAC2, DMKN, UCK1, VOPP1, PDYN, JAK1, POP4, SERPINH1, PER2, GALNT14, SETD1A, GLYAT,
NR1I2, GSPT2, SLC22A11, E2F8, PCBP1, MAGEA6, SLC27A2, CTDSPL, WASL, FERMT2, TNFRSF10D, MYO18B, DAXX, SERPINA1, PHLPP2, CRK, STX2, G6PC1, MEIS2, ASAP1, CREBBP, CS, PRELP, LSP1, MMP21,
PPP2R2A, RAP2A, EYA2, CIB2, PAGE5, LTBP4, NTN1, HNF1B, RRAS2, CTSZ, ICMT, WWOX, SYCP1, HOXB3, EIF2AK2, TEAD2, BMAL1, ATXN10, HOXB1, SMS, EWSR1, HNRNPF, XRCC2, HSPH1, CTBP2,
TPX2, MVP, DSTN, TIA1, RXRG, HSPA5, ACE, VAMP8, PLXNB1, SERPINB2, PLSCR1, CD163, NMNAT1, FCGBP, SSBP1, SYN2, SLC28A2, ATRX, PDE8B, FBXW7, ARHGEF10, GRIN1, HRG, ASNS, FOXA1,
ACTN2, CALU, PTTG1, PPID, RXRA, PDHA1, UNC5C, SDHD, EEF2K, HADHA, SDHB, TNFRSF10C, MRPL19, BCAS1, LPAR3, APOC1, EFEMP1, CCAR2, OGDH, GRIN2D, MTR, STRC, STRCP1, FFAR4, CREB3L4,
ROBO4, CHKA, PAX6, GLIS3, ZP4, PLIN3, AK2, HSPBP1, TTK

Gene set: pancreatic cancer
An endocrine gland cancer located_in the pancreas. (Human Disease Ontology, DOID_1793)
